Organism: Homo sapiens
Source: Enrichr library Rummagene signatures
Set type: gene sets mined from supplementary tables of open-access papers
Resource: https://rummagene.com/

Labelled down (24):
A2M, ABCC1, ABCC2, APOC2, APOD, CHL1, CTH, CYP27A1, GPM6B, GSTM4, HLA-DMA, IRS1, LUM, MLANA, MYLK, NAIP, PLP1, RARB, S100B, ST6GAL1, ST6GALNAC2, ST8SIA1, TF, TYR

Set: PMC8264799-DataSheet 1.Docx-0-Down Regulated Genes
Study: PMC8264799
